Set: ZBP1
Species: Homo sapiens
Database: Harmonizome dataset Pathway Commons Protein-Protein Interactions
Description: Z-DNA binding protein 1. This gene encodes a Z-DNA binding protein. The encoded protein plays a role in the innate immune response by binding to foreign DNA and inducing type-I interferon production. Alternatively spliced transcript variants encoding multiple isoforms have been observed for this gene. [provided by RefSeq, Dec 2011] (NCBI Entrez Gene Database, 81030)
Link: http://www.ncbi.nlm.nih.gov/gene/81030
Set type: interacting protein
Association: protein-protein associations from low-throughput or high-throughput protein-protein interaction data
Measurement: association by data aggregation

Genes (29):
- AGO1 (argonaute RISC component 1)
- AGO2 (argonaute RISC catalytic component 2)
- CHUK (component of inhibitor of nuclear factor kappa B kinase complex)
- CTBP1 (C-terminal binding protein 1)
- CTBP2 (C-terminal binding protein 2)
- DDB1 (damage specific DNA binding protein 1)
- DDX5 (DEAD-box helicase 5)
- DTX4 (deltex E3 ubiquitin ligase 4)
- FMR1 (fragile X messenger ribonucleoprotein 1)
- HNRNPA1 (heterogeneous nuclear ribonucleoprotein A1)
- IKBKB (inhibitor of nuclear factor kappa B kinase subunit beta)
- IKBKG (inhibitor of nuclear factor kappa B kinase regulatory subunit gamma)
- ILF3 (interleukin enhancer binding factor 3)
- IRF3 (interferon regulatory factor 3)
- KDM1A (lysine demethylase 1A)
- KRR1 (KRR1 small subunit processome component)
- NLRP4 (NLR family pyrin domain containing 4)
- ORC3 (origin recognition complex subunit 3)
- PALD1 (phosphatase domain containing paladin 1)
- PLXDC2 (plexin domain containing 2)
- RIPK1 (receptor interacting serine/threonine kinase 1)
- RIPK3 (receptor interacting serine/threonine kinase 3)
- SART3 (spliceosome associated factor 3, U4/U6 recycling protein)
- STING1 (stimulator of interferon response cGAMP interactor 1)
- TBK1 (TANK binding kinase 1)
- TRAF3 (TNF receptor associated factor 3)
- VPS35 (VPS35 retromer complex component)
- YBX1 (Y-box binding protein 1)
- ZNF516 (zinc finger protein 516)
